ZNF680 (zinc finger protein 680)
Homo sapiens, ChEA3 tissue library, hematopoietic

Content: genes co-expressed with the factor in samples of this tissue

Co-expressed genes (300):
EDRF1 RP5-998G20.1 RP11-310E22.6 TRGJ1 TRGJ2 RP11-107K17.2 GPHN RP11-690C23.3 RP11-368P15.2 AC005077.5 RPS15AP7 ZNF862 MTCYBP21 CTC-359D24.3 AC133965.1 HTR1B RP11-407N8.4 RP11-87N3.6 TRAV37 LARP1BP1 BUD13P1 RP11-544O24.2 FDPSP3 CCDC181 SNRPGP16
RP1-7G5.5 RPL31P20 REV1 CALML4 KCNH3 ZNF780B KIFBP RP11-267M23.7 SV2A NCAPG2 PRSS29P GLCCI1 PIGX TATDN1P1 EXOC8 CTD-2347I17.1 RP11-955H22.4 RP11-617O8.1 CTC-398G3.6 ZBED6 BLZF2P CATSPERE ZNF781 AC254944.1 ILDR1
ARSG BBS2 INSR MTCO3P21 SPIN2A RP11-449J3.3 ZNF736P11Y FABP5P2 CTBP2P3 GOLGA2P2Y RP11-33E24.3 FBXO11 GPR180 RAB5CP1 GNA14 KNOP1P2 PTP4A1P6 ZC3HAV1L PCDHGB7 RPL21P44 DLEC1P1 CH17-60O17.11 IGHVII-44-2D ADGRF5P1 SLC30A8
NOXRED1 ZNF100 RP11-266L9.1 AC138517.6 MPV17L ZNF140 RP5-945F2.1 MTMR9LP MTMR9 CDRT4 MRPL53P1 METTL21EP PMEL HEATR6 EN2 DNAH8 CAMK2N1 ADGRD1 ZDHHC13 POFUT3 TTC6 GALNT3 NPSR1 PPFIA2 CCDC62
LETM2 RP11-726G23.12 DHX33 ZNF461 ENPP3 NME8 FGF5 AC104389.32 IFT81 APOH RIC8B DPPA3P1 GUSBP3 STAU2 ZNF445 THAP12P2 JAM2 CCDC169-SOHLH2 IGSF5 SSTR4 NEBL ANGPT2 TTPAL VMP1 NDUFB10P2
DNAH5 PCDH11X GALNT16 LGI4 RP5-1173P7.1 INSL4 CEP162 RP11-71C5.2 ZFYVE16 AR XTBD1P2 ZNG1A TMPOP1 CTD-2272D18.2 APPBP2 GATAD1 ZNF223 TRIM36 DPY19L2P3 ADH1C MTPAP ZNF600 SLC19A3 FOLH1 ZC3H11A
DNAH10 VCPIP1 RP11-484L7.2 ACTG1P9 USP9YP6 LPO RP11-732A19.1 XXBAC-BPG170G13.31 RPL21P133 ZNG1E CTD-2342N23.2 ARL17A SCD5 NPM1P36 RP11-401N16.2 EIF1AXP1 ABHD1 RCOR1 PPFIA1 SASS6 RP11-226E21.4 CYP2C9 AC025335.1 GUSBP2 VDAC2P1
RP11-1264N5.1 ZNF737 KANSL3 GARNL3 BTRC KIT SPDYE16 DUTP3 WDR72 RNF111 UNC13B ZNF385C PCDHB16 MED23 SLC10A1 MYO6 RP11-124L9.1 AC096582.9 SPATA6L SLC22A11 TRAPPC4 SPDYE5 RP11-1016B18.1 SLC60A2 ATP6V0A2
SNX3P1X RPSAP6 KIF27 HMGN2P46 SLC2A11 MTCO1P28 KLB SUPT20H AKR1C8 POF1B SLC14A2 INSIG2 CDY19P ZNF606 NCSTNP1 METTL15 CFAP221 IRF6 IBSP EGR2 PODNL1 RNF128 SNX27 XDH USP9YP25
ARFGEF3 CCDC28A-AS1 MEPE EFCAB12 CLDN8 RP11-624J6.2 PCCA CCDC144A DMP1 RP11-347C12.1 MTND4P30 TRPM8 KIAA1328 RP11-407A16.8 AC003989.3 RP11-667K14.8 C3orf62 RP11-407N17.3 TRBV13 SLF2 RABEPK GJC1 AC016712.1 ZNF273 RHNO1
MTCO1P56 CCDC34P1 PHF14 TAC4 RAD17P1 SRD5A1 GABRG3 AC068135.1 RP11-529A4.5 P2RY6 UBE3B HOOK1 KLHL33 RP3-468K18.7 EDA TXNL1P1 DRC2 RP11-689E3.2 DNAL1 SPINK7 TPH2 RP11-810P12.6 SLC30A4 RPAP2 MTMR7
FBXO22 LIN9 POTED ESRP1 ZNF37A PCDHA4 PDZK1P1 AC098592.7 NIPSNAP3B MTCO3P41 NPHP3 ANKRD18A KRTCAP2 BX072566.1 HAUS6 RP5-1166A24.1 CTA-444M12.3 CTD-3006G17.2 AC026185.1 CYP2B7P RP11-284L19.1 RIMS2 MRPS16P1 AZI2 RPL21P136
